CREB3L4 (cAMP responsive element binding protein 3 like 4)
Homo sapiens, ChEA3 tissue library, circulatory

Content: genes co-expressed with the factor in samples of this tissue

Co-expressed genes (300):
B9D2 ZSCAN2 FGD5P1 ZFYVE19 AGFG2 TMUB2 NOA1 PSMD4P1 B3GALT4 FUZ RANBP3 FNDC11 SLAIN1 PLD2 CD2BP2 EID2B TMEM86A CYTH2 XTBD1 GAL ASB9 ETNK2 BABAM1 SMPDL3B CTDSP1
DEDD CRACR2B MYL6B MPST ZNF581 CBX2 CACNB3 EIF2D SPSB3 MEX3D DIPK1B TARS2 ARL2 KLHDC8B ARSL FOXK2 TLE6 CTNNBIP1 HCRTR1 RBM15B PRRG2 DDB2 BOK MAP4K2 PIAS4
HTRA2 AP4M1 TESMIN SIVA1 ARL6IP4 MFNG PHF7 PARVB HID1 CTB-50L17.10 B3GNT8 LIMD2 FRAT1 WIPI2 PMF1-BGLAP DHRS11 BCRP2 AK1 PPP1R35 GTF3C5 BAX CDK9 ANKRD13B CDC42EP5 SIGIRR
RAG1 GPX1P1 MZT2A TRIM68 TRIM65 APH1A HS1BP3 RGL2 TIPE1 PIGQ SAMD13 GRAP HOXB5 NCOA5 HAUS5 CLPP EFNA3 ERC2 TUSC1 NANOS3 GUCD1 TDRD10 ZSCAN16 TEAD2 VILL
RPS11 INPP5K TACO1 STK25 TCEA2 RFXANK TCF3 ICAM2 TUT1 PKN3 TMEM91 QRICH1 RPUSD4 ZC4H2 MED19 OPRL1 GIMAP1-GIMAP5 RAB26 C14orf93 WDR83 KDM8 RPL19 PPOX TMEM69 KANK3
EFNA4 RINL KCTD2 FBXW9 NARF STK16 CIAO3 AP4B1 LY6G5C CPNE2 UBTD1 CLDN3 HOXB7 TLNRD1 ASGR1 SPATA24 TMEM39B C19orf44 SDCBP2 ROM1 TMEM44 HYI ZDHHC24 CNP MCRIP1
STX10 CTA-963H5.5 HOMEZ MRPL10 MTA3 SLX1A ZNF48 TMEM37 FBXO46 MAPK12 NAGPA PHB2 FRAT2 SHROOM1 RP11-849F2.10 CHKB RP11-292B8.2 FAM43A TXNRD2 TSPAN15 MSL3 SEMA6B PIM3 MRPL34 LTAP1
SMCO4 AGAP3 HAUS4 RNF5 NHLRC4 DIPK2B ABI3 NECAP2 MVB12A ZKSCAN4 RP11-15H20.8 ECSCR PBXIP1 CPHL1P FAM174B PLEKHO1 CMTM3 TLE1 ACTBP7 KLHDC9 MAPK11 GLYCTK SRRM3 SSBP4 ATXN7L3
CTBP1 ST6GALNAC6 POLL RPL7A ZNF775 NTAN1 GLB1L2 HIP1R SNCAIP SIRT2 MARCHF2 GIMAP6 APBB1 BCR ZFP2 CLDN10 TOR2A CTD-3105H18.14 RP11-244J10.1 HDHD3 C6orf47 SWSAP1 METTL9 GPR61 PRPSAP1
C11orf71 GALK1 MAGIX PATZ1 ZNF524 GIMAP1 TAL1 C8orf58 TRPT1 GBGT1 TIMM22 ZNF90P3 SLC37A4 BLCAP TP53I3 VPS33B HOXA6 FAM187A SIRT3 ELP6 BMS1P11 SHROOM2 TMEM102 VPS72 NPEPL1
FGD1 NNAT SLC35D2 SCRN2 STK24 BORCS6 RHPN1 CCNJL PODXL2 SLC25A29 LYPLA2 UBXN1 MAF1 AKR7A2 GTF2H4 URM1 BOLA2P2 NTHL1 RP11-864I4.1 SUOX EPOR TLE2 DEPP1 TERB2 RPL18
CDC42P4 CCDC188 CYP4F62P FANCE RCC2 NAT8B FMC1-LUC7L2 CTD-2515H24.1 SLC16A5 CDC34 GSDMC ARL5C XKR8 JOSD1 CORO1B MTG1 GPX1P2 RPL21P121 GPAA1P2 RP5-961K14.2 TNFRSF11A LMNTD2 TMEM255B GFER KLHDC3
